Organism: Xenopus tropicalis
Source: Gene Ontology annotations
Aspect: biological process
Evidence codes: IBA biological aspect of ancestor

Genes annotated directly (2):
- golph3 (golgi phosphoprotein 3 (coat-protein)): involved in, IBA
- golph3l (golgi phosphoprotein 3-like): involved in, IBA

Further genes annotated to more specific terms (3):
- arfgap2 (ARF GTPase activating protein 2)
- arfgap3 (ARF GTPase activating protein 3)
- tmed9 (transmembrane p24 trafficking protein 9)

GO term: Golgi vesicle budding
The evagination of the Golgi membrane, resulting in formation of a vesicle.
Identifier: GO:0048194
Synonyms: Golgi-derived vesicle budding
Parent terms: is a vesicle budding from membrane; part of Golgi vesicle transport
Child terms with annotated genes: Golgi transport vesicle coating (3)
